# resistance to chemicals: decreased (sinefungin)

Organism: Saccharomyces cerevisiae S288C
Source: Saccharomyces Genome Database phenotype annotations

Genes whose perturbation gives this phenotype (15):
- SAM3 (bifunctional polyamine/amino acid permease SAM3): overexpression, classical genetics PMID:17932050
- TIF1 (translation initiation factor eIF4A): null, homozygous diploid, systematic mutation set PMID:24360837
- ABD1 (mRNA (guanine-N7)-methyltransferase): null, heterozygous diploid, systematic mutation set PMID:24360837
- EMG1 (18S rRNA pseudouridine methyltransferase): null, heterozygous diploid, systematic mutation set PMID:24360837
- EMA17 (Ema17p): null, homozygous diploid, systematic mutation set PMID:24360837
- SCP160 (Scp160p): null, homozygous diploid, systematic mutation set PMID:24360837
- CDC45 (DNA replication initiation factor CDC45): null, heterozygous diploid, systematic mutation set PMID:24360837
- NMD3 (ribosome-binding protein NMD3): null, heterozygous diploid, systematic mutation set PMID:24360837
- SAM1 (methionine adenosyltransferase SAM1): null, heterozygous diploid, systematic mutation set PMID:24360837; null, homozygous diploid, systematic mutation set PMID:24360837
- UBX4 (Ubx4p): null, homozygous diploid, systematic mutation set PMID:24360837
- YGR054W (translation initiation factor 2A): null, homozygous diploid, systematic mutation set PMID:24360837
- TCB3 (Tcb3p): null, heterozygous diploid, systematic mutation set PMID:24360837
- YBT1 (bile acid-transporting ATPase YBT1): null, heterozygous diploid, systematic mutation set PMID:24360837; null, homozygous diploid, systematic mutation set PMID:24360837
- YLR287C (uncharacterized protein): null, heterozygous diploid, systematic mutation set PMID:24360837
- PUS1 (pseudouridine synthase PUS1): null, homozygous diploid, systematic mutation set PMID:24360837

Parent terms: is a resistance to chemicals: decreased
